Organism: Homo sapiens
Source: GenCC gene-disease validity submissions

Genes (1):
- PTPN22 (protein tyrosine phosphatase non-receptor type 22): limited (autosomal recessive, Laboratory for Molecular Medicine)

Disease: type 1 diabetes mellitus 1
Identifier: MONDO:0009100
